Organism: Rattus norvegicus
Source: Rat Genome Database disease ontology annotations
Evidence codes: ISO sequence orthology

Genes annotated directly (1):
- Ceacam16 (CEA cell adhesion molecule 16, tectorial membrane component): ISO from OMIM

Disease: autosomal dominant nonsyndromic deafness 4B
An autosomal dominant nonsyndromic deafness that has material basis in mutation in the CEACAM16 gene on chromosome 19q13.
Identifier: DOID:0110574
Synonyms: autosomal dominant deafness 4B; autosomal dominant nonsyndromic hearing loss 4B; DFNA4B
Parent terms: is a autosomal dominant nonsyndromic deafness
